Organism: Homo sapiens
Source: Enrichr library Rummagene signatures
Set type: gene sets mined from supplementary tables of open-access papers
Resource: https://rummagene.com/

Labelled down (410):
AAK1, ABHD6, ACBD5, ACTG1, ACTR3, ACVR2A, ACVR2B, ADD2, ADO, ADPRS, AGTPBP1, AKAP6, AMD1, AMN1, ANAPC4, ANK2, ANK3, ANKDD1A, ANKH, ANKMY2, ANKRD12, ANKRD44, ANKRD46, AP1S2, APC,
API5, ARGLU1, ARL8B, ARMC8, ARMCX3, ARPP19, ASAP1, ASH1L, ATE1, ATP6AP2, ATP6V1B2, ATP6V1D, ATP9B, ATPAF1, BAG5, BCLAF1, BEX1, BEX2, BIRC8, BLOC1S2, BRAF, BRD8, BTF3L4, BTG2, CACNA1B,
CAPZA1, CAPZB, CAT, CBR4, CCDC88A, CD200, CDC14B, CDC14C, CDC27, CDC40, CDC42, CDK14, CDK6, CEP350, CEP97, CERT1, CHURC1, CIAO2A, CLCN3, CLIP1, CLPX, CNOT7, CNOT8, CNR1, COA5,
COIL, COPS8, COPS9, COQ10B, COX7B, COXFA4, CPNE4, CREB1, CRIM1, CSGALNACT2, CSNK1A1, CYP4X1, DAPK1, DCUN1D1, DDX18, DDX42, DDX50, DEXI, DGKB, DHX30, DHX36, DLD, DLGAP1, DNAJC10, DNAJC6,
DPP8, DPY30, DSTN, EAPP, EEA1, EID2, EIF3H, EIF3J, ENAH, ENOPH1, ENPP2, EPCAM, EPRS1, ERLEC1, EXOC5, FAABTP, FAM169A, FAR1, FAR2, FARSB, FBXO9, FEM1B, FOLH1, FOLH1B, FOXO3,
FYN, FYTTD1, GABARAPL1, GABARAPL3, GABRG2, GAP43, GPD1L, GPHN, GPR22, GPSM2, GRIK2, GRIP1, GTF2H1, GYG1, HBS1L, HECA, HERC1, HINT1, HIVEP2, HMGCR, HNRNPA1, HNRNPA1L2, HNRNPA1L3, HNRNPH2, HNRNPK,
HOPX, HPRT1, HSPA13, HSPA9, HYCC2, IAH1, IARS1, IDS, IFNGR1, IFT54, INPP5F, IPO7, ISCA1, ISCU, ITGB1, IVNS1ABP, KARS1, KATNB1, KCNAB1, KCNJ3, KCNQ3, KCNS3, KCTD12, KDM5B, KIF1B,
KIF3A, KLF3, KLHDC2, KLHL15, KLHL3, KLHL36, KLHL7, KPNA1, KPNA2, KRAS, LDHA, LMBRD2, LMO4, LPIN1, LRFN5, LRPAP1, LRRC58, LSM14A, LTO1, MAGEE1, MAN2A2, MAP1LC3B, MAP1LC3B2, MAP3K12, MAP3K2,
MAP9, MAPK9, MAPRE3, MED1, MED13L, MED14, METAP1D, MICU2, MIMS1, MKRN1, MKRN2, MKRN4P, MPHOSPH8, MRPL3, MRPS23, MSL1, MTMR2, MYO6, NARS1, NCOA1, NCOA2, NDN, NDUFA5, NDUFAB1, NDUFB8,
NELL2, NETO1, NLGN1, NMD3, NMNAT2, NOLC1, NR2F2, NRXN3, NUDT10, NUDT11, NUDT3, NUS1, PAIP1, PAK1, PALM2AKAP2, PANK1, PANK3, PBX1, PCNP, PCSK2, PDCD6IP, PDK3, PDZRN3, PEDS1, PEDS1-UBE2V1,
PGK1, PGM2L1, PHF12, PHF14, PHF20, PIGC, PIGY, PLEKHA3, PLPBP, POLB, PPA2, PPHLN1, PPP2R5A, PPP2R5C, PPP2R5E, PRDX3, PREPL, PRKCB, PRKCI, PRMT8, PRNP, PRPF39, PRPF40A, PSD3, PSMB4,
PSRC1, PTDSS1, PTEN, PTPRD, PTPRG, R3HDM1, RAB11A, RAB27B, RAB2A, RAB40C, RAB5A, RAB6A, RAB6C, RAB6D, RABGAP1L, RAC1, RALYL, RANBP2, RASAL2, REEP1, RNF170, RNF19B, RNF6, RPS21, RRP1B,
RSPRY1, RWDD1, SAMD8, SAR1A, SAV1, SCG3, SCN3B, SEC63, SERINC1, SERPINI1, SERTM1, SESN3, SET, SETD2, SETD7, SETSIP, SETX, SHLD2, SHQ1, SIN3A, SLAIN2, SLC35E1, SLC6A1, SLC6A15, SLIT2,
SMAD5, SNRNP27, SNRNP35, SNX19, SORBS2, SPAG9, SPCS2, SPCS3, SPIN1, SPIN4, SPIRE1, SPRED2, SPTAN1, SREK1, SRP72, SRSF11, STRBP, STXBP5, SUB1, SVIP, SYNPO2, TAF9B, TAOK1, THOC7, THRB,
TIMM17A, TIMP2, TIPRL, TM2D3, TMEM14B, TMEM14C, TMEM14DP, TMEM14EP, TMEM151B, TMEM167B, TMEM170B, TMEM237, TMEM33, TMF1, TMOD1, TOMM20, TPI1, TRPC1, TRUB1, TSNAX, TTBK2, TTC7B, TXNDC12, UAP1, UBA5,
UBE2D3, UBE2G1, UBE2G2, UBE2K, UBE3A, UBXN2B, UHMK1, UPF3A, UPF3B, URB1, URI1, USP32, USP47, USP6, USP9X, UTP25, UTRN, UXS1, VPS29, VPS41, VTA1, WDFY3, WSB1, XIAP, XPOT,
YIPF5, YPEL5, YTHDC1, YTHDC2, YWHAB, YWHAG, YWHAH, YWHAQ, ZKSCAN3, ZKSCAN4

Gene set: PMC4731966-13195 2015 167 MOESM9 ESM.xlsx-GSE36980 down-Unnamed 1
Study: PMC4731966, GSE36980
